Z disc (GO:0030018)
Homo sapiens, miEAA, GO Annotations indirect mature

microRNAs (985):
hsa-let-7a-2-3p hsa-let-7a-3p hsa-let-7a-5p hsa-let-7b-3p hsa-let-7b-5p hsa-let-7c-3p hsa-let-7c-5p hsa-let-7d-5p hsa-let-7e-5p hsa-let-7f-1-3p hsa-let-7f-2-3p hsa-let-7f-5p hsa-let-7g-3p hsa-let-7g-5p hsa-let-7i-5p hsa-miR-1-3p hsa-miR-103a-2-5p hsa-miR-103a-3p hsa-miR-105-5p hsa-miR-106a-3p hsa-miR-106a-5p hsa-miR-106b-5p hsa-miR-10a-5p hsa-miR-10b-5p hsa-miR-1178-3p
hsa-miR-1179 hsa-miR-1180-5p hsa-miR-1182 hsa-miR-1185-1-3p hsa-miR-1185-2-3p hsa-miR-1193 hsa-miR-1197 hsa-miR-1207-3p hsa-miR-1207-5p hsa-miR-122-3p hsa-miR-122-5p hsa-miR-1224-3p hsa-miR-1226-3p hsa-miR-1228-3p hsa-miR-122b-5p hsa-miR-1234-3p hsa-miR-1236-3p hsa-miR-1238-3p hsa-miR-1238-5p hsa-miR-124-3p hsa-miR-1244 hsa-miR-1247-3p hsa-miR-1250-3p hsa-miR-1255b-2-3p hsa-miR-125a-3p
hsa-miR-125a-5p hsa-miR-125b-2-3p hsa-miR-125b-5p hsa-miR-1261 hsa-miR-1267 hsa-miR-1270 hsa-miR-1271-5p hsa-miR-1273h-5p hsa-miR-1277-5p hsa-miR-128-3p hsa-miR-1281 hsa-miR-1285-3p hsa-miR-1289 hsa-miR-129-5p hsa-miR-1294 hsa-miR-1295b-5p hsa-miR-1297 hsa-miR-1298-5p hsa-miR-1302 hsa-miR-1304-3p hsa-miR-1305 hsa-miR-1306-5p hsa-miR-1307-3p hsa-miR-130a-3p hsa-miR-130b-3p
hsa-miR-130b-5p hsa-miR-132-3p hsa-miR-133a-3p hsa-miR-133a-5p hsa-miR-133b hsa-miR-1343-3p hsa-miR-1343-5p hsa-miR-135b-3p hsa-miR-136-5p hsa-miR-137-3p hsa-miR-138-2-3p hsa-miR-138-5p hsa-miR-139-3p hsa-miR-140-3p hsa-miR-142-3p hsa-miR-142-5p hsa-miR-143-3p hsa-miR-143-5p hsa-miR-144-3p hsa-miR-144-5p hsa-miR-1468-3p hsa-miR-146a-3p hsa-miR-146b-3p hsa-miR-1470 hsa-miR-147a
hsa-miR-148b-3p hsa-miR-149-3p hsa-miR-149-5p hsa-miR-150-5p hsa-miR-151a-3p hsa-miR-151a-5p hsa-miR-151b hsa-miR-153-5p hsa-miR-1538 hsa-miR-155-5p hsa-miR-15a-5p hsa-miR-15b-3p hsa-miR-15b-5p hsa-miR-16-5p hsa-miR-17-5p hsa-miR-181a-2-3p hsa-miR-181a-5p hsa-miR-181b-5p hsa-miR-181c-5p hsa-miR-181d-5p hsa-miR-182-5p hsa-miR-1825 hsa-miR-1827 hsa-miR-183-5p hsa-miR-185-3p
hsa-miR-185-5p hsa-miR-186-3p hsa-miR-186-5p hsa-miR-188-5p hsa-miR-18a-3p hsa-miR-1909-3p hsa-miR-190a-3p hsa-miR-1910-3p hsa-miR-1912-3p hsa-miR-1914-3p hsa-miR-1915-3p hsa-miR-192-3p hsa-miR-192-5p hsa-miR-193a-3p hsa-miR-193b-3p hsa-miR-193b-5p hsa-miR-195-5p hsa-miR-196a-5p hsa-miR-197-3p hsa-miR-197-5p hsa-miR-1976 hsa-miR-199a-3p hsa-miR-199a-5p hsa-miR-199b-3p hsa-miR-199b-5p
hsa-miR-19a-3p hsa-miR-19a-5p hsa-miR-19b-1-5p hsa-miR-19b-2-5p hsa-miR-19b-3p hsa-miR-200b-3p hsa-miR-200c-3p hsa-miR-203a-3p hsa-miR-203b-3p hsa-miR-204-3p hsa-miR-204-5p hsa-miR-205-3p hsa-miR-2052 hsa-miR-208a-3p hsa-miR-208b-3p hsa-miR-20a-5p hsa-miR-20b-3p hsa-miR-20b-5p hsa-miR-21-5p hsa-miR-211-5p hsa-miR-2110 hsa-miR-2113 hsa-miR-2114-3p hsa-miR-2115-5p hsa-miR-2116-3p
hsa-miR-212-5p hsa-miR-215-5p hsa-miR-216a-3p hsa-miR-216a-5p hsa-miR-216b-3p hsa-miR-218-5p hsa-miR-219b-3p hsa-miR-221-3p hsa-miR-221-5p hsa-miR-222-3p hsa-miR-223-5p hsa-miR-2276-3p hsa-miR-2278 hsa-miR-2355-5p hsa-miR-2392 hsa-miR-23a-3p hsa-miR-23a-5p hsa-miR-23b-3p hsa-miR-23b-5p hsa-miR-24-3p hsa-miR-2467-3p hsa-miR-25-3p hsa-miR-2682-5p hsa-miR-26a-5p hsa-miR-26b-5p
hsa-miR-27a-3p hsa-miR-27b-3p hsa-miR-28-3p hsa-miR-28-5p hsa-miR-296-3p hsa-miR-297 hsa-miR-29a-3p hsa-miR-29a-5p hsa-miR-301a-3p hsa-miR-301a-5p hsa-miR-301b-3p hsa-miR-301b-5p hsa-miR-302a-3p hsa-miR-302b-3p hsa-miR-302c-3p hsa-miR-302d-3p hsa-miR-302e hsa-miR-302f hsa-miR-3074-5p hsa-miR-30a-5p hsa-miR-30b-3p hsa-miR-30b-5p hsa-miR-30c-5p hsa-miR-30d-5p hsa-miR-30e-5p
hsa-miR-31-5p hsa-miR-3119 hsa-miR-3121-3p hsa-miR-3122 hsa-miR-3123 hsa-miR-3125 hsa-miR-3127-3p hsa-miR-3129-5p hsa-miR-3130-5p hsa-miR-3132 hsa-miR-3133 hsa-miR-3135a hsa-miR-3135b hsa-miR-3136-3p hsa-miR-3137 hsa-miR-3139 hsa-miR-3145-5p hsa-miR-3147 hsa-miR-3148 hsa-miR-3149 hsa-miR-3150a-3p hsa-miR-3150b-3p hsa-miR-3151-3p hsa-miR-3152-3p hsa-miR-3152-5p
hsa-miR-3153 hsa-miR-3156-3p hsa-miR-3156-5p hsa-miR-3158-3p hsa-miR-3160-3p hsa-miR-3161 hsa-miR-3162-3p hsa-miR-3163 hsa-miR-3170 hsa-miR-3171 hsa-miR-3173-5p hsa-miR-3175 hsa-miR-3177-5p hsa-miR-3179 hsa-miR-3183 hsa-miR-3184-5p hsa-miR-3187-3p hsa-miR-3187-5p hsa-miR-3189-3p hsa-miR-3190-5p hsa-miR-3191-5p hsa-miR-3192-3p hsa-miR-3192-5p hsa-miR-3198 hsa-miR-3199
hsa-miR-32-5p hsa-miR-3202 hsa-miR-320a-3p hsa-miR-323a-5p hsa-miR-324-3p hsa-miR-324-5p hsa-miR-329-3p hsa-miR-330-3p hsa-miR-330-5p hsa-miR-331-3p hsa-miR-331-5p hsa-miR-335-5p hsa-miR-339-5p hsa-miR-33a-3p hsa-miR-33a-5p hsa-miR-33b-5p hsa-miR-340-3p hsa-miR-340-5p hsa-miR-342-3p hsa-miR-34a-3p hsa-miR-34a-5p hsa-miR-34b-3p hsa-miR-34b-5p hsa-miR-34c-3p hsa-miR-3529-3p
hsa-miR-3529-5p hsa-miR-3606-3p hsa-miR-3609 hsa-miR-361-3p hsa-miR-3612 hsa-miR-3613-3p hsa-miR-3615 hsa-miR-3616-3p hsa-miR-362-3p hsa-miR-3620-3p hsa-miR-3622a-3p hsa-miR-3622a-5p hsa-miR-3622b-3p hsa-miR-363-3p hsa-miR-3650 hsa-miR-3652 hsa-miR-365a-5p hsa-miR-365b-5p hsa-miR-3662 hsa-miR-3663-5p hsa-miR-3666 hsa-miR-3667-3p hsa-miR-367-3p hsa-miR-367-5p hsa-miR-3671
hsa-miR-3672 hsa-miR-3679-3p hsa-miR-3681-3p hsa-miR-3681-5p hsa-miR-3686 hsa-miR-3689a-3p hsa-miR-3689b-3p hsa-miR-3689c hsa-miR-3689d hsa-miR-369-3p hsa-miR-3690 hsa-miR-3692-3p hsa-miR-3714 hsa-miR-371a-5p hsa-miR-371b-3p hsa-miR-371b-5p hsa-miR-372-3p hsa-miR-372-5p hsa-miR-373-3p hsa-miR-373-5p hsa-miR-374a-5p hsa-miR-374b-5p hsa-miR-374c-5p hsa-miR-375-3p hsa-miR-376a-5p
hsa-miR-377-3p hsa-miR-377-5p hsa-miR-378a-3p hsa-miR-378a-5p hsa-miR-379-5p hsa-miR-3913-5p hsa-miR-3916 hsa-miR-3919 hsa-miR-3921 hsa-miR-3924 hsa-miR-3925-5p hsa-miR-3926 hsa-miR-3928-3p hsa-miR-3929 hsa-miR-3934-5p hsa-miR-3938 hsa-miR-3941 hsa-miR-3973 hsa-miR-3977 hsa-miR-3978 hsa-miR-410-3p hsa-miR-411-5p hsa-miR-412-3p hsa-miR-423-5p hsa-miR-424-5p
hsa-miR-425-5p hsa-miR-4252 hsa-miR-4254 hsa-miR-4255 hsa-miR-4257 hsa-miR-4261 hsa-miR-4262 hsa-miR-4263 hsa-miR-4267 hsa-miR-4269 hsa-miR-4270 hsa-miR-4271 hsa-miR-4279 hsa-miR-4280 hsa-miR-4282 hsa-miR-4283 hsa-miR-4284 hsa-miR-429 hsa-miR-4290 hsa-miR-4294 hsa-miR-4295 hsa-miR-4297 hsa-miR-4298 hsa-miR-4300 hsa-miR-4301
hsa-miR-4309 hsa-miR-431-5p hsa-miR-4311 hsa-miR-4315 hsa-miR-432-5p hsa-miR-433-3p hsa-miR-4421 hsa-miR-4423-3p hsa-miR-4423-5p hsa-miR-4425 hsa-miR-4427 hsa-miR-4430 hsa-miR-4433a-5p hsa-miR-4433b-5p hsa-miR-4435 hsa-miR-4436b-5p hsa-miR-4438 hsa-miR-4441 hsa-miR-4446-5p hsa-miR-4451 hsa-miR-4453 hsa-miR-4454 hsa-miR-4455 hsa-miR-4457 hsa-miR-4458
hsa-miR-4460 hsa-miR-4463 hsa-miR-4465 hsa-miR-4468 hsa-miR-4475 hsa-miR-4477b hsa-miR-4478 hsa-miR-448 hsa-miR-4480 hsa-miR-4482-3p hsa-miR-4482-5p hsa-miR-4485-5p hsa-miR-4487 hsa-miR-4489 hsa-miR-4492 hsa-miR-4496 hsa-miR-4497 hsa-miR-4498 hsa-miR-4499 hsa-miR-449c-5p hsa-miR-4500 hsa-miR-4504 hsa-miR-4505 hsa-miR-4509 hsa-miR-450a-2-3p
hsa-miR-4514 hsa-miR-4519 hsa-miR-451b hsa-miR-452-3p hsa-miR-4524a-3p hsa-miR-4524b-3p hsa-miR-4528 hsa-miR-4537 hsa-miR-4538 hsa-miR-4539 hsa-miR-454-3p hsa-miR-455-3p hsa-miR-4633-5p hsa-miR-4635 hsa-miR-4638-5p hsa-miR-4639-3p hsa-miR-4640-5p hsa-miR-4641 hsa-miR-4645-3p hsa-miR-4646-5p hsa-miR-4649-3p hsa-miR-4650-3p hsa-miR-4650-5p hsa-miR-4652-3p hsa-miR-4653-5p
hsa-miR-4658 hsa-miR-4659a-3p hsa-miR-4659b-3p hsa-miR-4661-3p hsa-miR-4662a-5p hsa-miR-4663 hsa-miR-4667-3p hsa-miR-4668-3p hsa-miR-4668-5p hsa-miR-4676-5p hsa-miR-4678 hsa-miR-4680-3p hsa-miR-4680-5p hsa-miR-4683 hsa-miR-4684-5p hsa-miR-4687-3p hsa-miR-4688 hsa-miR-4689 hsa-miR-4691-3p hsa-miR-4692 hsa-miR-4693-3p hsa-miR-4694-5p hsa-miR-4695-3p hsa-miR-4699-3p hsa-miR-4701-5p
hsa-miR-4707-3p hsa-miR-4710 hsa-miR-4716-5p hsa-miR-4717-5p hsa-miR-4722-3p hsa-miR-4722-5p hsa-miR-4723-3p hsa-miR-4724-5p hsa-miR-4725-3p hsa-miR-4726-3p hsa-miR-4726-5p hsa-miR-4727-3p hsa-miR-4728-5p hsa-miR-4731-5p hsa-miR-4733-3p hsa-miR-4736 hsa-miR-4742-5p hsa-miR-4743-3p hsa-miR-4744 hsa-miR-4745-3p hsa-miR-4747-3p hsa-miR-4747-5p hsa-miR-4750-3p hsa-miR-4753-3p hsa-miR-4755-3p
hsa-miR-4755-5p hsa-miR-4756-3p hsa-miR-4757-5p hsa-miR-4758-3p hsa-miR-4758-5p hsa-miR-4761-3p hsa-miR-4762-3p hsa-miR-4763-3p hsa-miR-4763-5p hsa-miR-4766-5p hsa-miR-4768-3p hsa-miR-4768-5p hsa-miR-4770 hsa-miR-4772-3p hsa-miR-4774-3p hsa-miR-4775 hsa-miR-4777-5p hsa-miR-4780 hsa-miR-4781-3p hsa-miR-4783-5p hsa-miR-4784 hsa-miR-4789-3p hsa-miR-4789-5p hsa-miR-4793-3p hsa-miR-4796-3p
hsa-miR-4797-5p hsa-miR-4799-5p hsa-miR-4802-3p hsa-miR-483-3p hsa-miR-484 hsa-miR-485-5p hsa-miR-488-5p hsa-miR-490-5p hsa-miR-493-5p hsa-miR-494-3p hsa-miR-497-5p hsa-miR-4999-3p hsa-miR-499a-3p hsa-miR-499b-3p hsa-miR-5000-5p hsa-miR-5001-3p hsa-miR-5001-5p hsa-miR-5006-3p hsa-miR-5006-5p hsa-miR-5007-3p hsa-miR-5008-3p hsa-miR-5009-3p hsa-miR-500a-5p hsa-miR-501-3p hsa-miR-501-5p
hsa-miR-5010-3p hsa-miR-5011-5p hsa-miR-502-3p hsa-miR-502-5p hsa-miR-503-5p hsa-miR-504-3p hsa-miR-504-5p hsa-miR-505-5p hsa-miR-507 hsa-miR-508-3p hsa-miR-508-5p hsa-miR-5089-5p hsa-miR-5093 hsa-miR-511-3p hsa-miR-512-3p hsa-miR-513a-3p hsa-miR-513a-5p hsa-miR-513b-5p hsa-miR-513c-3p hsa-miR-516a-3p hsa-miR-516b-3p hsa-miR-5186 hsa-miR-5187-3p hsa-miR-5189-5p hsa-miR-518b
hsa-miR-518d-5p hsa-miR-518e-5p hsa-miR-518f-5p hsa-miR-5193 hsa-miR-5194 hsa-miR-5196-5p hsa-miR-519a-3p hsa-miR-519a-5p hsa-miR-519b-3p hsa-miR-519b-5p hsa-miR-519c-3p hsa-miR-519c-5p hsa-miR-519d-3p hsa-miR-519d-5p hsa-miR-520a-3p hsa-miR-520b-3p hsa-miR-520c-3p hsa-miR-520c-5p hsa-miR-520d-3p hsa-miR-520d-5p hsa-miR-520e-3p hsa-miR-520g-3p hsa-miR-520h hsa-miR-522-5p hsa-miR-523-5p
hsa-miR-524-5p hsa-miR-526a-5p hsa-miR-526b-3p hsa-miR-541-5p hsa-miR-543 hsa-miR-544a hsa-miR-548a-3p hsa-miR-548a-5p hsa-miR-548aa hsa-miR-548ab hsa-miR-548ad-5p hsa-miR-548ae-5p hsa-miR-548ah-5p hsa-miR-548aj-5p hsa-miR-548ak hsa-miR-548am-5p hsa-miR-548ap-3p hsa-miR-548ap-5p hsa-miR-548aq-5p hsa-miR-548ar-3p hsa-miR-548ar-5p hsa-miR-548as-3p hsa-miR-548as-5p hsa-miR-548at-3p hsa-miR-548au-5p
hsa-miR-548av-5p hsa-miR-548aw hsa-miR-548ay-3p hsa-miR-548ay-5p hsa-miR-548az-3p hsa-miR-548az-5p hsa-miR-548b-5p hsa-miR-548bb-5p hsa-miR-548c-3p hsa-miR-548c-5p hsa-miR-548d-5p hsa-miR-548e-3p hsa-miR-548e-5p hsa-miR-548f-3p hsa-miR-548f-5p hsa-miR-548g-5p hsa-miR-548h-5p hsa-miR-548i hsa-miR-548j-5p hsa-miR-548k hsa-miR-548l hsa-miR-548o-5p hsa-miR-548s hsa-miR-548t-3p hsa-miR-548t-5p
hsa-miR-548u hsa-miR-548w hsa-miR-548x-5p hsa-miR-548y hsa-miR-552-3p hsa-miR-552-5p hsa-miR-557 hsa-miR-5571-5p hsa-miR-5572 hsa-miR-558 hsa-miR-5580-3p hsa-miR-5581-3p hsa-miR-5581-5p hsa-miR-5582-3p hsa-miR-5582-5p hsa-miR-5587-5p hsa-miR-5589-5p hsa-miR-559 hsa-miR-5590-3p hsa-miR-5591-5p hsa-miR-561-3p hsa-miR-561-5p hsa-miR-562 hsa-miR-567 hsa-miR-5680
hsa-miR-5681a hsa-miR-5689 hsa-miR-569 hsa-miR-5692b hsa-miR-5692c hsa-miR-5693 hsa-miR-5697 hsa-miR-5698 hsa-miR-5699-3p hsa-miR-5700 hsa-miR-574-5p hsa-miR-575 hsa-miR-576-5p hsa-miR-577 hsa-miR-5787 hsa-miR-581 hsa-miR-587 hsa-miR-588 hsa-miR-590-3p hsa-miR-593-3p hsa-miR-598-5p hsa-miR-599 hsa-miR-603 hsa-miR-605-5p hsa-miR-607
hsa-miR-6072 hsa-miR-6077 hsa-miR-6079 hsa-miR-6083 hsa-miR-6086 hsa-miR-6088 hsa-miR-610 hsa-miR-612 hsa-miR-6124 hsa-miR-6131 hsa-miR-6132 hsa-miR-6134 hsa-miR-615-3p hsa-miR-616-5p hsa-miR-619-5p hsa-miR-620 hsa-miR-621 hsa-miR-623 hsa-miR-640 hsa-miR-642a-5p hsa-miR-645 hsa-miR-647 hsa-miR-6499-3p hsa-miR-650 hsa-miR-6501-5p
hsa-miR-6504-3p hsa-miR-6506-5p hsa-miR-6507-3p hsa-miR-6508-3p hsa-miR-6508-5p hsa-miR-6509-3p hsa-miR-6511a-3p hsa-miR-6511a-5p hsa-miR-6511b-3p hsa-miR-6511b-5p hsa-miR-6512-3p hsa-miR-6514-5p hsa-miR-6515-3p hsa-miR-6516-5p hsa-miR-652-3p hsa-miR-654-3p hsa-miR-655-3p hsa-miR-656-5p hsa-miR-659-3p hsa-miR-660-3p hsa-miR-661 hsa-miR-664b-3p hsa-miR-670-3p hsa-miR-6715b-5p hsa-miR-6720-5p
hsa-miR-6722-3p hsa-miR-6722-5p hsa-miR-6726-5p hsa-miR-6727-3p hsa-miR-6730-3p hsa-miR-6732-3p hsa-miR-6733-5p hsa-miR-6734-3p hsa-miR-6734-5p hsa-miR-6736-3p hsa-miR-6737-3p hsa-miR-6737-5p hsa-miR-6738-5p hsa-miR-6739-5p hsa-miR-6740-3p hsa-miR-6741-3p hsa-miR-6742-3p hsa-miR-6743-5p hsa-miR-6744-3p hsa-miR-6747-3p hsa-miR-6748-3p hsa-miR-6749-3p hsa-miR-6752-3p hsa-miR-6754-3p hsa-miR-6754-5p
hsa-miR-6755-5p hsa-miR-6756-3p hsa-miR-6758-5p hsa-miR-6763-5p hsa-miR-6764-5p hsa-miR-6768-5p hsa-miR-6769b-3p hsa-miR-6771-3p hsa-miR-6778-3p hsa-miR-6778-5p hsa-miR-6779-5p hsa-miR-6780a-3p hsa-miR-6780a-5p hsa-miR-6780b-3p hsa-miR-6780b-5p hsa-miR-6783-3p hsa-miR-6783-5p hsa-miR-6785-5p hsa-miR-6787-3p hsa-miR-6788-3p hsa-miR-6790-3p hsa-miR-6790-5p hsa-miR-6791-3p hsa-miR-6791-5p hsa-miR-6794-3p
hsa-miR-6795-3p hsa-miR-6799-3p hsa-miR-6799-5p hsa-miR-6800-3p hsa-miR-6804-5p hsa-miR-6806-5p hsa-miR-6807-5p hsa-miR-6808-5p hsa-miR-6809-3p hsa-miR-6810-5p hsa-miR-6811-5p hsa-miR-6812-3p hsa-miR-6812-5p hsa-miR-6813-3p hsa-miR-6817-3p hsa-miR-6818-3p hsa-miR-6818-5p hsa-miR-6819-5p hsa-miR-6821-3p hsa-miR-6822-3p hsa-miR-6823-3p hsa-miR-6823-5p hsa-miR-6825-5p hsa-miR-6826-3p hsa-miR-6827-3p
hsa-miR-6829-3p hsa-miR-6830-5p hsa-miR-6832-3p hsa-miR-6832-5p hsa-miR-6833-3p hsa-miR-6835-3p hsa-miR-6836-3p hsa-miR-6836-5p hsa-miR-6837-3p hsa-miR-6838-5p hsa-miR-6840-3p hsa-miR-6843-3p hsa-miR-6845-3p hsa-miR-6847-5p hsa-miR-6848-3p hsa-miR-6849-3p hsa-miR-6849-5p hsa-miR-6851-5p hsa-miR-6852-5p hsa-miR-6855-5p hsa-miR-6856-5p hsa-miR-6857-5p hsa-miR-6858-3p hsa-miR-6858-5p hsa-miR-6859-5p
hsa-miR-6860 hsa-miR-6864-3p hsa-miR-6866-3p hsa-miR-6867-5p hsa-miR-6869-5p hsa-miR-6871-3p hsa-miR-6872-3p hsa-miR-6873-3p hsa-miR-6875-3p hsa-miR-6878-3p hsa-miR-6879-5p hsa-miR-6880-3p hsa-miR-6880-5p hsa-miR-6881-3p hsa-miR-6883-3p hsa-miR-6883-5p hsa-miR-6884-3p hsa-miR-6886-3p hsa-miR-6887-3p hsa-miR-6888-5p hsa-miR-6889-3p hsa-miR-6890-3p hsa-miR-6890-5p hsa-miR-6891-3p hsa-miR-6892-3p
hsa-miR-6892-5p hsa-miR-6893-5p hsa-miR-6895-3p hsa-miR-7-5p hsa-miR-708-5p hsa-miR-7106-3p hsa-miR-7106-5p hsa-miR-7107-5p hsa-miR-7109-3p hsa-miR-7110-3p hsa-miR-7111-3p hsa-miR-7112-5p hsa-miR-7113-3p hsa-miR-7114-3p hsa-miR-7150 hsa-miR-7151-3p hsa-miR-7152-5p hsa-miR-7155-3p hsa-miR-7157-3p hsa-miR-7158-3p hsa-miR-7158-5p hsa-miR-7159-3p hsa-miR-7160-5p hsa-miR-7161-5p hsa-miR-7162-5p
hsa-miR-744-3p hsa-miR-744-5p hsa-miR-760 hsa-miR-762 hsa-miR-764 hsa-miR-766-3p hsa-miR-767-5p hsa-miR-769-5p hsa-miR-7702 hsa-miR-7703 hsa-miR-7845-5p hsa-miR-7847-3p hsa-miR-7850-5p hsa-miR-7853-5p hsa-miR-7854-3p hsa-miR-7856-5p hsa-miR-7974 hsa-miR-7975 hsa-miR-7976 hsa-miR-7977 hsa-miR-7978 hsa-miR-802 hsa-miR-8052 hsa-miR-8054 hsa-miR-8055
hsa-miR-8057 hsa-miR-8064 hsa-miR-8067 hsa-miR-8068 hsa-miR-8073 hsa-miR-8081 hsa-miR-8088 hsa-miR-8485 hsa-miR-873-3p hsa-miR-874-3p hsa-miR-876-3p hsa-miR-877-3p hsa-miR-888-3p hsa-miR-889-3p hsa-miR-9-3p hsa-miR-9-5p hsa-miR-920 hsa-miR-92a-1-5p hsa-miR-92a-3p hsa-miR-92b-3p hsa-miR-93-3p hsa-miR-93-5p hsa-miR-933 hsa-miR-935 hsa-miR-938
hsa-miR-939-3p hsa-miR-939-5p hsa-miR-940 hsa-miR-942-5p hsa-miR-944 hsa-miR-9500 hsa-miR-96-3p hsa-miR-96-5p hsa-miR-98-3p hsa-miR-98-5p
